# oxidative stress resistance: decreased

Organism: Candida albicans SC5314
Source: Candida Genome Database phenotype annotations

The level of resistance to oxidative stress.

Genes whose perturbation gives this phenotype (16):
- RAS1 (Ras family GTPase): null, homozygous diploid, classical genetics, decreased H2O2 resistance PMID:20118211
- DPB4 (DNA polymerase epsilon noncatalytic subunit): null, homozygous diploid, classical genetics, strong sensitivity to oxidative stress PMID:38145792
- SIR2 (Sir2p): null, homozygous diploid, classical genetics, unable to grow under hypoxic conditions PMID:38682948
- MED3 (Med3p): null, homozygous diploid, classical genetics, on hydrogen peroxide and tert-Butyl hydroperoxide PMID:38048294
- CHK1 (Chk1p): null, homozygous diploid, classical genetics, decreased H2O2 resistance PMID:20118211
- TRR1 (thioredoxin-disulfide reductase): repressible, heterozygous diploid, classical genetics, under repression, hypersensitive to both plumbagin and hydrogen peroxide PMID:42574622
- NDT80 (transcription factor): null, homozygous diploid, classical genetics, under high copper conditions PMID:42042388
- HOG1 (mitogen-activated protein kinase): null, homozygous diploid, classical genetics PMID:16151209; null, homozygous diploid, classical genetics PMID:16467475; null, homozygous diploid, classical genetics, decreased H2O2 resistance PMID:20118211
- TLO11 (Tlo11p): overexpression, homozygous diploid, classical genetics, on hydrogen peroxide and tert-Butyl hydroperoxide, expression fails to restore tolerance to oxidative stress in the tlo mutant PMID:38048294
- CAP1 (DNA-binding transcription factor): null, homozygous diploid, classical genetics, strong sensitivity to oxidative stress PMID:38145792
- DAL81 (Dal81p): null, homozygous diploid, classical genetics, strong sensitivity to oxidative stress PMID:38145792
- ZTA1: null, homozygous diploid, classical genetics, accumulates ROS under treatment with quinones but not other oxidizing agents PMID:38032185
- TAC1 (Tac1p): null, homozygous diploid, classical genetics PMID:22073120
- CYR1 (adenylate cyclase): null, homozygous diploid, classical genetics, decreased H2O2 resistance PMID:20118211
- SKN7 (kinase-regulated stress-responsive transcription factor): null, homozygous diploid, classical genetics, strong sensitivity to oxidative stress PMID:38145792
- STP2 (Stp2p): null, homozygous diploid, classical genetics, strong sensitivity to oxidative stress PMID:38145792

Further genes annotated to more specific terms (100):
- ADA2 (chromatin-binding transcription regulator)
- ADH1 (Adh1p)
- AFT2 (Aft2p)
- ALO1 (D-arabinono-1,4-lactone oxidase)
- ARF1 (Arf1p)
- ARP1 (actin-related protein 1)
- ATP1 (F1F0 ATP synthase subunit alpha)
- BST1
- CAALFM_C107630WA (monothiol glutaredoxin)
- CAALFM_C208100WA (uncharacterized protein)
- CAT1 (catalase A)
- CCH1 (Cch1p)
- CCP1 (cytochrome-c peroxidase)
- CCZ1
- CFL1 (Cfl1p)
- CIP1 (Cip1p)
- COQ3 (hexaprenyldihydroxybenzoate methyltransferase)
- CTR1 (high-affinity Cu transporter)
- CUB1
- DDR48 (DNA damage-responsive protein 48)
- ECM33 (Ecm33p)
- ECM7 (Ecm7p)
- ESA1 (NuA4 histone acetyltransferase complex catalytic subunit)
- GAL10 (bifunctional UDP-glucose 4-epimerase/aldose 1-epimerase)
- GEM1
- GIN4 (protein kinase)
- GLR1 (glutathione-disulfide reductase)
- GOA1 (Goa1p)
- GPX3 (Gpx3p)
- GPX31
- GRX3 (monothiol glutaredoxin)
- GST2 (glutathione S-transferase GST2)
- HAP2 (Hap2p)
- HFL1 (DNA polymerase epsilon noncatalytic subunit)
- HOF1 (formin-binding protein)
- HSP21 (Hsp21p)
- MAD2 (spindle checkpoint protein)
- MAS1 (Mas1p)
- MID1 (Mid1p)
- MKC1 (mitogen-activated serine/threonine-protein kinase)
- MMS21 (SUMO ligase)
- MPS1 (serine/threonine/tyrosine protein kinase)
- MRE11 (MRX complex nuclease subunit)
- MRS4 (Fe(2+) transporter)
- NIK1 (Nik1p)
- NRG1 (Nrg1p)
- OMA1
- PBS2 (mitogen-activated protein kinase kinase)
- PDE1 (3',5'-cyclic-nucleotide phosphodiesterase PDE1)
- PDE2 (3',5'-cyclic-nucleotide phosphodiesterase)
- PHO4 (phosphate-sensing transcription factor)
- PHO84 (phosphate transporter)
- PLC1 (phosphatidylinositol phospholipase C)
- PPZ1 (salt homeostasis regulator)
- PRN1 (Prn1p)
- QCR8 (ubiquinol--cytochrome-c reductase subunit 8)
- RAD32 (DNA-directed DNA polymerase eta)
- RAD50 (MRX complex DNA-binding subunit)
- RAD51 (recombinase)
- RAD52 (recombinase)
- RPS4A (40S ribosomal protein eS4)
- RVS161 (amphiphysin-like protein)
- RVS167 (amphiphysin)
- SAC6 (fimbrin)
- SET1 (histone methyltransferase)
- SLP3
- SNF5 (Snf5p)
- SOD1 (superoxide dismutase)
- SOD2 (superoxide dismutase)
- SOD5 (Sod5p)
- SOD6 (Sod6p)
- SPT7 (SAGA histone acetyltransferase complex subunit)
- SPT8
- SRR1 (Srr1p)
- SSK1 (mitogen-activated protein kinase kinase kinase)
- SSK2 (mitogen-activated protein kinase kinase kinase)
- SSN3 (cyclin-dependent serine/threonine protein kinase)
- SSN8 (cyclin-dependent protein serine/threonine kinase regulator)
- STE11 (mitogen-activated protein kinase kinase kinase)
- STH1
- TAF12L
- TFP1 (H(+)-transporting V1 sector ATPase subunit A)
- TIP41 (Tip41p)
- TPK1 (cAMP-dependent protein kinase catalytic subunit TPK1)
- TPS2 (trehalose-phosphatase)
- TRX1 (thioredoxin)
- TTR1 (dithiol glutaredoxin)
- TUP1 (chromatin-silencing transcriptional regulator)
- UBI4 (ubiquitin)
- VMA2 (H(+)-transporting V1 sector ATPase subunit B)
- VPS11 (tethering complex subunit)
- VPS34 (phosphatidylinositol 3-kinase)
- VPS51 (Vps51p)
- WOR1 (transcription factor WOR1)
- WSS1
- YBP1 (Ybp1p)
- YDJ1 (type I HSP40 co-chaperone)
- YFH1 (ferroxidase)
- YVC1 (Yvc1p)
- ZCF29 (Zcf29p)

Child terms with annotated genes: oxidative stress resistance: decreased (hydrogen peroxide) (96); oxidative stress resistance: decreased (menadione) (29); oxidative stress resistance: decreased (paraquat) (2); oxidative stress resistance: decreased (plumbagin) (2); oxidative stress resistance: decreased (potassium superoxide) (1); oxidative stress resistance: decreased (tert-butyl hydroperoxide) (9); oxidative stress resistance: decreased (superoxide) (1); oxidative stress resistance: decreased (methylglyoxal) (1); oxidative stress resistance: decreased (diamide) (2); oxidative stress resistance: decreased (1,1'-azobis(N,N-dimethylformamide)) (1); oxidative stress resistance: decreased (3-morpholinosydnonimine) (1)
